# anterior outer longitudinal muscle right

Organism: Caenorhabditis elegans
Source: Alliance of Genome Resources curated wild-type expression

Anterior outer longitudinal male muscle

Genes expressed here (1):
- unc-45 (UNC-45/Cro1/She4 central domain-containing protein): (Nematoda Life Stage, in situ reporter) PMID:10648570

Identifier: WBbt:0003787
Parent terms: is a outer logitudinal muscle
